# increased circulating interleukin-1 alpha level

Organism: Mus musculus
Source: Mouse Genome Informatics, Mammalian Phenotype annotations of single-gene genotypes

increase in the amount in the blood of an interleukin-1 subtype that occurs as a membrane-bound pro-protein form that is cleaved by proteases to form a secreted mature form; both membrane-bound and secreted forms of interleukin-1alpha are biologically active

Genes whose perturbation gives this phenotype (7):
- Il10ra (interleukin 10 receptor, alpha): Il10ra<tm1.2Jack>/Il10ra<tm1.2Jack> PMID:19941312
- Nfkbia (nuclear factor of kappa light polypeptide gene enhancer in B cells inhibitor, alpha): Nfkbia<tm1.1Pjc>/Nfkbia<tm1.1Pjc> PMID:20696914
- Itln1 (intelectin 1 (galactofuranose binding)): Itln1<em1Cya>/Itln1<em1Cya> PMID:29619269
- Il10 (interleukin 10): Il10<tm1Cgn>/Il10<tm1Cgn> PMID:19941312
- Gt(ROSA)26Sor (gene trap ROSA 26, Philippe Soriano): Gt(ROSA)26Sor<tm2.1(CAG-PSTPIP1*)Dtg>/Gt(ROSA)26Sor<+> PMID:23293022
- Apex1 (apurinic/apyrimidinic endonuclease 1): Apex1<tm1Cur>/Apex1<+> PMID:16936011
- Il1r2 (interleukin 1 receptor, type II): Il1r2<tm1.2Mchc>/Il1r2<tm1.2Mchc> PMID:38329807

Identifier: MP:0008638
Synonyms: increased circulating haematopoietin-1 level; increased circulating hematopoietin-1 level; increased circulating IL-1a level; increased circulating IL-1alpha level; increased circulating IL1 alpha level; increased circulating IL1a level
Parent terms: is a increased circulating interleukin-1 level; is a abnormal circulating interleukin-1 alpha level
